Organism: Mus musculus
Source: Mouse Genome Informatics, Mammalian Phenotype annotations of single-gene genotypes

Genes whose perturbation gives this phenotype (13):
- Apaf1 (apoptotic peptidase activating factor 1): Apaf1<fog>/Apaf1<ytj> PMID:23892366
- Casp3 (caspase 3): Casp3<hith2>/Casp3<hith2> PMID:21515572
- Cecr2 (CECR2, histone acetyl-lysine reader): Cecr2<tm1.1Hemc>/Cecr2<tm1.1Hemc> PMID:20589882
- Dnm2 (dynamin 2): Dnm2<b2b2159Clo>/Dnm2<b2b2159Clo>
- Fuz (fuzzy planar cell polarity protein): Fuz<Gt(OSTGST001398)Lex>/Fuz<Gt(OSTGST001398)Lex> PMID:19767740
- Gli3 (GLI-Kruppel family member GLI3): Gli3<Pdn>/Gli3<Pdn> PMID:8026071
- Grhl2 (grainyhead like transcription factor 2): Grhl2<clft3>/Grhl2<clft3> PMID:21515572
- m12Bei: m12Bei/m12Bei PMID:23968836
- Nubp2 (nucleotide binding protein 2): Nubp2<dor>/Nubp2<dor> PMID:31733190
- Ptpn9 (protein tyrosine phosphatase, non-receptor type 9): Ptpn9<tm1Dny>/Ptpn9<tm1Dny> PMID:16330817
- Scrib (scribbled planar cell polarity): Scrib<Crc>/Scrib<Crc> PMID:10862153
- Tet1 (tet methylcytosine dioxygenase 1): Tet1<tuft>/Tet1<tuft> PMID:26989192
- Tmem67 (transmembrane protein 67): Tmem67<tm1Dgen>/Tmem67<tm1Dgen> PMID:23283079

Phenotype: encephalomeningocele
hernial protrusion of the brain and its meninges through an opening or defect in the skull, most often occurring in the occipital region
Identifier: MP:0012260
Synonyms: bifid cranium; craniocele; craniocoele; cranium bifidum; encephalocele; encephalocoele
Parent terms: is a abnormal nervous system morphology
